# 17761754-Table1

Organism: Homo sapiens
Source: Harmonizome dataset GeneSigDB Published Gene Signatures
Set type: PubMedID
Association: gene-PubMedID associations by PubMedID of publication reporting gene signature
Measurement: association by data aggregation

Genes (47):
KIRREL1, OR5D18, MSI1, RPL18A, KLK15, NFE2L3, PTOV1, DIAPH3, IGFBPL1, CDK4, PRKAR1A, BTG4, AFG2A, SLK, DPM2, IGFBP2, GIT1, RAB8B, AGXT2, SLC2A10, GPSM3, DNAH8, HSF2BP, RPN1, TCERG1,
MYL5, H3C1, RP1L1, PODN, RRM1, SFRP4, MYB, NANOS3, H2AC21, SLC6A20, SDCBP, UBR1, HMG20B, RPS27, ANKRD22, IL1RN, POU3F2, OPA3, DDO, FXYD7, SERPINC1, KAT6B

Study: PMID:17761754
Link: http://genesigdb.org/genesigdb/signaturedetail.jsp?signatureId=17761754-Table1
